# NCOA2 (nuclear receptor coactivator 2)

Organism: Homo sapiens
Source: ChEA3 tissue library, heart
Content: genes co-expressed with the factor in samples of this tissue

Co-expressed genes (300):
SPG11, NHLRC2, ASH1L, ARFGEF2, UBN2, DYRK1A, TNRC6B, HECTD1, RASAL2, VWA8, MPDZ, RNF180, UBE4A, BRD10, MTMR9, AKAP11, LNPEP, MKLN1, ZYG11B, AGTPBP1, APPL1, USF3, ZDHHC15, KIF1B, ZNF91,
SLK, NR2C2, SFMBT1, SCAF8, MRTFB, AGO3, BICRAL, NFIA, MTR, PPP1R9A, TCP11L2, ZNF507, LPP, LCLAT1, ANK2, AFF1, ZBTB25, ARMC2, PCNX1, OTULIN, ATF7IP, ATE1, SPTBN1, VPS8, CEP350,
APC, FRY, UBR3, ZC3H12C, EMSY, RAPGEF2, CHD6, RBSN, MRPS30, TRPM7, SETDB2, ANKRD17, OPA1, BDP1, ZNF562, PCM1, ZNF780B, DDX6, FAM135A, FNIP1, EXOC6B, N4BP2L2, TFDP2, AGO4, PHC3,
USP46, NR3C2, ZSCAN30, PDZD8, PLD1, MAP3K4, STK33, FOXJ3, MLH3, GIGYF2, LATS1, C6orf163, ZNF33A, MARCHF6, DPP8, VPS13D, AKAP6, MYO9A, MAP3K2, GPR155, ZFYVE16, ATP8A1, WDFY3, ZNF41, ALS2,
DENND1B, INSR, AFG1L, TCEANC2, RSPH3, BRAF, GCFC2, ERCC6L2, ARFGEF1, ZNF776, KPNA4, USP24, PIK3R4, CLASP1, PPARGC1B, RIC8B, GK5, RREB1, ASXL2, C3orf70, NAPG, HIPK1, ERC1, ZNF772, SETX,
LRRC57, PRKAA2, TNRC6A, DENND4C, PPP2R3A, FILIP1, DMD, WNK1, RANBP2, MSI2, PDE12, ICA1L, NF1, SATB1, FGD4, ZFX, ARHGEF12, ZNF619, RP11-849F2.7, HIPK2, ZNF680, TMED8, SENP7, SNX13, INTS2,
GDAP2, ICE1, KIF21A, INPP4A, CDK5RAP2, RNF144A, AHCTF1, ZNF445, CDKL5, PPARA, MTPAP, ZNF17, AHNAK, ZNF407, KATNAL1, MGAT5, SYNE2, ZZEF1, ZNF480, DNAAF9, EPC2, SECISBP2L, MDM4, KANK1, ARHGAP5,
STK3, SFMBT2, KLF12, NUFIP2, TMEM106B, PDZD2, KMT2C, PEX13, KRIT1, ZNF585B, RBL2, MBD5, ICE2, ZNF518B, RP11-767N6.2, BMPR1A, TUT4, AKAP9, PTCD2, DSP, KANSL1, TMEM170B, RALGAPA2, KIF16B, SLC60A2,
HERC1, HOMER1, ACSS3, KAT6B, HIPK3, ZNF426, USP13, TBC1D4, FAM120C, ARMC8, STAM2, TRMT9B, ZNF615, NBAS, TNKS, THSD4, TENT2, DDHD2, BMPR2, SOS2, GUF1, LRCH1, CNKSR3, VCPIP1, ZBTB44,
PAG1, CLK4, CYB5R5, PURA, ELF2, NDUFS1, SMARCA2, ZNF606, MITF, SCAF11, PIK3CA, SETD2, VEZF1, PCLO, RCOR3, NCKAP5, TMLHE, SOS1, EXOC8, AK3P3, ARHGAP12, CDKAL1, UBR2, ZNF559, MYLK3,
MYCBP2, ITPR1, FCHO2, XIAP, TMOD2, USP8, KRABD2, DICER1, MINDY2, KIAA0232, ATAD2B, HECW2, ABCC9, UBR5, ZNF431, RAPGEF6, RUFY3, SVIL, MSL2, TNRC6C, KMT2E, DZIP3, C8orf44, TRAPPC8, DDHD1,
CCSER2, ZNF527, RNF150, CAPN7, SAR1B, NNT, MTOR, RALGAPA1, PTPDC1, MFN1, HOOK3, LONP2, BLTP1, ECPAS, BIRC6, CENPC, NKTR, PJA2, PCCA, SLC25A53, AMD1P3, FBXW7, PDE3B, UBR1, PDS5B
